# 2'-deoxyribonucleoside catabolic process

Organism: Aspergillus nidulans FGSC A4
Source: Gene Ontology annotations
Aspect: biological process
Evidence codes: IBA biological aspect of ancestor

The chemical reactions and pathways resulting in the breakdown of any one of a family of organic molecules consisting of a purine or pyrimidine base covalently bonded to a sugar deoxyribose (a deoxyribonucleoside).

Genes annotated directly (1):
- ANIA_04772 (uncharacterized protein): involved in, IBA

Further genes annotated to more specific terms (2):
- ANIA_06490 (purine-nucleoside phosphorylase)
- ANIA_11146 (cytidine deaminase)

Identifier: GO:0046121
Synonyms: deoxyribonucleoside breakdown; deoxyribonucleoside catabolic process; deoxyribonucleoside catabolism; deoxyribonucleoside degradation
Parent terms: is a 2'-deoxyribonucleoside metabolic process; is a nucleoside catabolic process
Child terms with annotated genes: deoxyinosine catabolic process (1); deoxyguanosine catabolic process (1); pyrimidine deoxyribonucleoside catabolic process (1)
